# HOMER2

Organism: Homo sapiens
Source: Harmonizome dataset Pathway Commons Protein-Protein Interactions
Set type: interacting protein
Association: protein-protein associations from low-throughput or high-throughput protein-protein interaction data
Measurement: association by data aggregation

homer scaffolding protein 2. This gene encodes a member of the homer family of dendritic proteins. Members of this family regulate group 1 metabotrophic glutamate receptor function. The encoded protein is a postsynaptic density scaffolding protein. Alternative splicing results in multiple transcript variants. Two related pseudogenes have been identified on chromosome 14. [provided by RefSeq, Jun 2011] (NCBI Entrez Gene Database, 9455)

Genes (10):
- AGAP2 (ArfGAP with GTPase domain, ankyrin repeat and PH domain 2)
- VKORC1 (vitamin K epoxide reductase complex subunit 1)
- DBN1 (drebrin 1)
- ITPR1 (inositol 1,4,5-trisphosphate receptor type 1)
- KPNA2 (karyopherin subunit alpha 2)
- APP (amyloid beta precursor protein)
- UBC (ubiquitin C)
- RYR1 (ryanodine receptor 1)
- GRM1 (glutamate metabotropic receptor 1)
- UBXN1 (UBX domain protein 1)

Link: http://www.ncbi.nlm.nih.gov/gene/9455
